GO term: protein-N-terminal asparagine amidohydrolase activity
Species: Danio rerio
Database: Gene Ontology annotations
Description: Catalysis of the reaction: N-terminal L-asparaginyl-[protein] + H+ + H2O = N-terminal L-aspartyl-[protein] + NH4+. This reaction is the deamidation of an N-terminal asparagine residue in a peptide or protein.
Identifier: GO:0008418
Parent terms: is a protein asparagine deamidase activity
Aspect: molecular function
Evidence codes: IEA electronic annotation

Genes annotated directly (2):
- ntan1 (N-terminal asparagine amidase): enables, IEA
- ntaq1 (N-terminal glutamine amidase 1): enables, IEA
